PMC3123876__F6
Homo sapiens, Harmonizome dataset PFOCR Pathway Figure Associations 2024

Profiling experiments and pathway analysis (Pathway Figure Optical Character Recognition, )

Study: PMC3123876
Link: https://pfocr.wikipathways.org/figures/PMC3123876__F6.html
Set type: pathway
Association: protein-pathway associations extracted from figures in published literature
Measurement: association by literature curation

Genes (9):
C2, EDAR, EHF, MED1, MED13, PRSS1, PRSS2, ST18, TUBB
